CTD Gene-Chemical Interactions
Organism: Homo sapiens
Source: Harmonizome
Chemical-gene interactions curated from literature

N-(2,4-dichloro-5-(4-(difluoromethyl)-4,5-dihydro-3-methyl-5-oxo-1H-1,2,4-triazol-1-yl)phenyl)methanesulfonamide: BCL2
asiatic acid: VDAC1
  A pentacyclic triterpenoid that is ursane substituted by a carboxy group at position 28 and hydroxy groups at positions 2, 3 and 23 (the 2alpha,3beta stereoisomer). It is isolated from Symplocos lancifolia and Vateria indica and exhibits anti-angiogenic activity. (Chemical Entities of Biological Interest Ontology, CHEBI_2873)
6-bromo-3-methylthieno(3,2-b)thiophene-2-carboxylic acid: GPR35
beta-lapachone: ATG7, BECN1, MAP1LC3B, NQO1, TNF
  A benzochromenone that is 3,4-dihydro-2H-benzo[h]chromene-5,6-dione substituted by geminal methyl groups at position 2. Isolated from Tabebuia avellanedae, it exhibits antineoplastic and anti-inflammatory activities. (Chemical Entities of Biological Interest Ontology, CHEBI_10429)
3-methyl-9-(2-oxa-2lambda(5)-2H-1,3,2-oxazaphosphorine-2-cyclohexyl)-3,6,9-triazaspiro(5.5)undecane: CCNB1, CDC25C, CDK1, CDK7
bisindolylmaleimide VIII: NFE2L2
tris(2,3-dibromopropyl)phosphate: CYP3A4, GSTA1, GSTP1, TP53
  A trialkyl phosphate that has formula C9H15Br6O4P. (Chemical Entities of Biological Interest Ontology, CHEBI_82282)
linoleoyl-coenzyme A: GSTA1, PPARA, PPARG
oxidized-L-alpha-1-palmitoyl-2-arachidonoyl-sn-glycero-3-phosphorylcholine: HMOX1, NOS2, PTGS2
((1-ethylpyrrolidin-2-yl) methyl)-4-hydroxy-7-methoxy-quinoline-3-carboxamide: IFNG
3-oxo-1,1-diphenyltetrahydrooxazolo(3,4-a)pyrazine-7-carboxylic acid 4-fluorobenzylamide: NPS, NPSR1
4-(4-(3-adamantan-1-ylureido)cyclohexyloxy)benzoic acid: IL6, PTGS2
((1S)-1-((((1S)-1-benzyl-3-cyclopropylamino-2,3-di-oxopropyl)amino)carbonyl)-3-methylbutyl)carbamic acid 5-methoxy-3-oxapentyl ester: SPTAN1
4,4'-dinitro-2,2'-stilbenedisulfonic acid: SLC4A1
Mn(III) meso-tetrakis(N-n-butoxyethylpyridinium-2-yl)porphyrin: EGFR
pyridoxal phosphate gamma-aminobutyric acid: PDXK
7-chloro-3-(1-hydroxy-2-propyl)amino-4H-1,2,4-benzothiadiazine 1,1-dioxide: ABCC8, KCNJ11
2,2-dichloro-12-(p-chlorophenyl)-dodecanoic acid: CRAT
ibandronic acid: CASP3, FDPS, HRAS, RAP1A, TNF
5-amino-7-(2-phenylethyl)-2-(2-furyl)pyrazolo(4,3-e)-1,2,4-triazolo(1,5-c)pyrimidine: ADORA2A, ADRA2A, SMAD3, TNF, VEGFA
VIVIT peptide: IL10, IL12A, IL12B, IL2, NGF, SERPINE1
S(alpha)-methyl-6-(2-quinolinylmethoxy)-2-naphthaleneacetic acid: ALOX5
succinyl-coenzyme A: ACOT4
2-(1'H-indolo-3'-carbonyl)thiazole-4-carboxylic acid methyl ester: CD86, ICAM1, ITGAX
GH-RH(1-29), desaminotyrosyl(1)-ornithyl(12,21)-alpha-aminobutryic acid(15)-norleucyl(27)-aspartyl(28)-agmatine(29)-: GHRH
protein kinase inhibitor peptide: SOD2
19-epi-okadaic acid: CASP3, MAPK1, MAPK3
3-hydroxy-2-naphthoic acid: GPR35
dodecanedioic acid: ADH5
  An alpha,omega-dicarboxylic acid that is dodecane in which the methyl groups have been oxidised to the corresponding carboxylic acids. (Chemical Entities of Biological Interest Ontology, CHEBI_4676)
chlorendic acid: ENPP2, GJB1, PPP3CA
  A bridged organochlorine compound resulting from the Diels-Alder reaction of hexachlorocyclopentadiene with maleic anhydride followed by hydrolysis of the resulting anhydride. A chemical intermediate used in the preparation of fire-retardant polyester resins and plasticisers. (Chemical Entities of Biological Interest Ontology, CHEBI_76603)
